# side of membrane

Organism: Homo sapiens
Source: Harmonizome dataset COMPARTMENTS Curated Protein Localization Evidence Scores
Set type: cellular component
Association: protein-cellular component associations by integrating evidence from manual literature curation
Measurement: association by literature curation

A cellular component consisting of one leaflet of a membrane bilayer and any proteins embedded or anchored in it or attached to its surface. (Gene Ontology, GO_0098552)

Genes (336):
CD2 NPHS2 CD59 LILRB1 FOLR2 ENOX2 MCAM SNX5 CYLD ESYT3 GNAT2 CD244 ALOX15 PARD3 LRRK2 CD19 ADA SNX9 SERPINA5 TIAM1 MUC17 PKP4 HYAL2 MIEN1 CACNB4
AQP4 CUBN TGM3 PTPN4 PTPN7 DLG1 B4GALT1 FCN1 PTPN3 FES FER NCAM1 GNG5 PGM5 GNB1 S100A6 TMEM123 GNAS CDK16 GNA15 FCGR3A CD3E CD34 CD33 SNX18
CD8A SCUBE1 ACP1 PTP4A1 GPC4 GGTLC3 GGTLC1 CYTH3 PTPRC GGT5 GGT7 GGT6 CCR1 GNGT2 SLC2A4 GGTA1P GNB1L PKHD1 AMOT IQGAP1 CCR5 SHROOM4 CD28 GGT1 EFNA5
CDH1 FCRL6 RACGAP1 CD4 EPHA5 MAP2K2 SLC22A11 PTEN FOLR1 NRCAM GGTLC2 GGT2P FERMT2 PTPN22 THY1 VCAM1 SERPINE2 TGFBR3 TNFRSF11A CD276 THBS1 GNB2 ENPEP PLG CEACAM5
SPTB TLR4 LDLRAP1 TGFBR2 GPIHBP1 ATP6AP2 G6PD KIT DSG1 HLA-DRB5 CD79A IL2RG IL2RB TAS2R16 SELP CHRNB2 CA4 ENG FARP1 ERRFI1 STAB2 GNG3 CTLA4 GEM GCOM1
ECE1 CYTH1 ESYT2 SPTA1 RASA3 CAV2 LDLR ABCG1 CHMP4B FGG FGA FGB TH CHRNA4 ACE HCK CHMP4A SEMA7A TNF DLG4 GNAL GNAZ GNAQ F10 BIRC2
GNA14 GNA12 GNA13 RASAL1 DAB2IP PCSK9 GNAI3 NF1 GNAI1 CLPTM1 ADAM9 RGS2 GNAT3 IKBKB GNAT1 GNAO1 RASA2 CTNNB1 RASA1 RASA4 GNAI2 RASAL3 RASAL2 TRAF5 TRAF3
TRAF2 BCAM HTRA2 CHUK F3 JUP DIABLO SYNGAP1 GNA11 RNF31 TRAF6 GNG2 ANO1 ITGA6 PDPN CXCL10 RGS6 RGS7 CD27 FCER2 ITGA5 CTSV RGS9 VWF ITGB1
GNGT1 ITGA2 CD5 ITGA3 TLR2 ITGA4 CD9 GM2A CD274 SCNN1A FLT3 SCNN1B NLGN1 IL12RB1 IL12RB2 ITGB6 ITGAV S1PR1 DLK1 FLT3LG IL6 IL4 FASLG CNR2 L1CAM
SLAMF7 IL7R SLAMF1 GSR CCR7 FCER1A CCR4 FCER1G KDR CALR ITGAL VSIR TNFRSF14 TNFRSF18 ITGAM CD48 CD44 SELL ITGAE CD40 ITGA2B CD79B HLA-DQB2 CXCL12 FAS
GNG12 ABCA1 SDC1 FGF8 GP1BA CD22 APOE CABP1 CD36 MFGE8 SPN TMC1 GNG11 GNG10 RGS11 ICOS B2M IL2RA IL6ST LGALS3 CD226 ICAM1 IL17A RTN4RL2 RTN4RL1
CD8B VTCN1 CD86 CD83 CD80 TRPM8 PDGFRA PDCD1 GNG8 ANPEP CHRFAM7A LAG3 GNG7 GNG4 ANXA5 GLRA1 IFNG LAMP1 TNFRSF13C BTLA KLRD1 P2RY12 ALCAM IL33R CDH13
KCNJ3 PLET1 GFRA3 MS4A1 CD40LG TNFRSF13B ROBO4 ADGRE1 FCGR1A CHRNA7 P2RX1 IL13 MS4A2 SCNN1G ASTN1 TNFSF12 ADGRA3 ITGA1 UMODL1 CD69 ASPSCR1 CR2 DTNA TFRC CD74
HEG1 CXCR4 TNFSF13 GYPA ARSA CXCL9 FGFR3 CXCR3 TNFRSF4 CXCR5 GNG13
